Organism: Homo sapiens
Source: Harmonizome dataset CTD Gene-Chemical Interactions
Set type: chemical
Association: gene-chemical associations by manual literature curation
Measurement: association by literature curation

Genes (15):
BAX, PPP1R12A, AKT1, NFKBIA, SLC12A2, ICAM1, NPHS1, CASP3, MAPT, MAP3K7, FN1, BCL2, ROCK1, TGFB1, RELA

Gene list: fasudil
Link: http://ctdbase.org/detail.go?type=chem&acc=C049347
